establishment of protein localization to telomere
Sus scrofa, Gene Ontology annotations

The directed movement of a protein to a specific location in the telomeric region of a chromosome.

Identifier: GO:0070200
Synonyms: establishment of protein localisation to telomere; establishment of protein localization to chromosome, telomeric region
Parent terms: is a establishment of protein localization to chromosome
Aspect: biological process
Evidence codes: IEA electronic annotation

Genes annotated directly: involved in, IEA (5):
- ACD (ACD shelterin complex subunit and telomerase recruitment factor)
- BRCA2 (BRCA2 DNA repair associated)
- NABP2 (nucleic acid binding protein 2)
- POT1 (protection of telomeres 1)
- TERT (telomerase reverse transcriptase)
